# Hereditary orotic aciduria

Organism: Homo sapiens
Source: Orphanet rare diseases and associated genes

A rare genetic disorder of pyrimidine metabolism characterized by early onset of megaloblastic anemia, global developmental delay, and failure to thrive, associated with massive urinary overexcretion of orotic acid (sometimes with orotic acid crystalluria). Patients without megaloblastic anemia, but with additional manifestations such as epilepsy, have also been reported.

Associated genes (1):
- UMPS (uridine monophosphate synthetase): disease-causing germline mutation(s) (loss of function), PMID:9042911 PMID:19562503

Identifier: ORPHA:30
Parent terms: is a Disorder of pyrimidine metabolism; is a Rare syndromic intellectual disability without multiple congenital anomalies/dysmorphic syndrome; is a Vitamin B12- and folate-independent constitutional megaloblastic anemia
